BATF2 (basic leucine zipper ATF-like transcription factor 2)
Homo sapiens, ChEA3, ARCHS4 co-expression library

Content: the 300 genes whose expression follows the factor's most closely across public RNA-seq samples

Co-expressed genes (300):
SECTM1, IGHD, NCF1C, IFIT3, NCF1, TYMP, LILRB3, MX2, FFAR2, NADK, HELZ2, LILRB2, SBNO2, RNF19B, TAP1, PARP10, IRF7, PML, SPI1, OSCAR, LILRA5, APOBEC3A, NCF1B, HCK, PILRA,
NFAM1, OAS3, LGALS9, OGFR, OAS1, VASP, TRIM25, IFITM3, GBP1, CEACAM3, SIGLEC5, IFI35, HLA-B, EPSTI1, HLA-C, CXCR1, FPR1, UNC93B1, LILRA6, EFHD2, OAS2, MSRB1, NCF2, HLA-A, WAS,
ISG15, SIGLEC14, IFITM2, CD274, BCL3, ZDHHC18, LRP10, IL27, RSAD2, PARP12, TLR8, ARRB2, MX1, CMPK2, IL1RN, AP5B1, FPR2, ADGRG3, SIGLEC1, FCGR3B, LILRA3, CYTH4, TNFSF10, LITAF, TNIP1,
DHX58, IFIH1, EHD1, IRF1, FAM157A, CASP5, TCIRG1, GPSM3, SLAMF7, LAP3, LRRC25, AQP9, TAP2, TNFRSF1B, DYSF, CCR1, ADGRE5, GMIP, LIMK2, HK3, HCAR2, TNFRSF1A, HCAR3, PPP1R18, ZBTB7B,
HLX, FGR, S100A9, R3HDM4, TYROBP, CFP, ACOD1, TNFRSF10C, SHKBP1, CYBA, ABTB1, NCF4, MMP25, SOCS3, WARS1, ELF4, CXCR2, FCGR3A, LY6E, MVP, RASGRP4, ARHGAP27, GLT1D1, ADAM8, SQOR,
MYO1F, MNDA, PRKCD, RAB43, FRAT2, HLA-E, LYN, DOK3, PLEKHO2, FMNL1, DDX60L, SLC15A3, P2RY13, FRAT1, TNFAIP2, CEBPB, MXD1, XPO6, ARAP1, RHOG, C5AR1, GRAMD1A, MBOAT7, GBP5, CSF3R,
STK40, ALOX5, LSP1, ITGB2, NOD2, TRANK1, PROK2, ZYX, ZNF467, RARA, IFI6, THEMIS2, SELL, NBEAL2, GRN, FOLR3, ICAM3, IL15RA, SIRPB1, SMAP2, CTSS, IFIT1, HCG27, PTAFR, CASP1,
PLBD1, FCGR1BP, PRKD2, IFIT2, SHISA5, LILRA2, STAT2, PNMA5, NAPA, ANKRD22, TGFB1, EHBP1L1, CLEC4E, MAP3K11, APOL3, GPBAR1, HRH2, SAMD9L, LILRB1, VPS9D1, B3GNT8, ADGRE1, NLRC4, SIRPA, VNN2,
OR52K3P, GRINA, GBP2, CIMAP1B, GNAI2, FLOT2, ICAM1, CTSZ, ABCD1, GSDMD, SIRPB2, IFI44, NFKB2, FCGRT, ACSL1, ARHGEF11, MYD88, UBALD2, APOL1, IL6R, N4BP1, APOL6, MED25, SH3BP1, SIGLEC9,
IRF9, SLC43A2, IGHV2-5, PLEKHO1, SIPA1, ATG16L2, YPEL3, RAB24, APOL2, IDO1, TNFRSF14, SLC12A9, NTNG2, PARP14, S100A11, IRF2, MEFV, TLR2, B4GALT5, GLIPR2, CD68, KCNQ1, FCN1, HERC5, CCR5,
MOB3A, STX11, ELL, CHST15, ABCA7, FGD3, ZNFX1, LCP2, RBCK1, PHC2, PHOSPHO1, IGSF6, CSK, FCGR1A, ZBP1, LILRB4, RPS6KA1, KIAA0040, STXBP2, TLR4, CORO1A, CLEC4D, NUCB1, MGAT1, USP18,
ADGRE3, FKBP8, RGS19, GRK6, ITGAX, TFE3, RIN3, ETV7, CD40, IFI30, IMPDH1, GRK2, ALPL, GCA, EMILIN2, TMEM140, IL4R, IL10RA, ADAR, STAT6, NIPAL4, CDC42EP2, MARK2, NINJ1, GNB2
